pregnancy loss, recurrent
Homo sapiens, Harmonizome dataset GAD Gene-Disease Associations

disease cluster belonging to disease group reproduction (Genetic Association Database)

Set type: disease
Association: gene-disease associations curated from genetic association studies
Measurement: genetic association by data aggregation from genome-wide association and other genetic association studies

Genes (39):
CYP17A1, HMOX1, SERPINE1, TGFB1, APOE, F13A1, IL4, HLA-G, ESR1, TNF, HLA-DQA1, ARNT, F5, NOS3, MICA, LTA, HLA-B, HLA-A, CYP1A2, CTLA4, AGT, IL6, VDR, MTHFR, HLA-DRB1,
IL10, PGR, COL1A1, ACE, F12, VEGFA, CYP1B1, F7, HFE, F2, IL1B, HLA-C, IFNG, HLA-DQB1
